Dendritic cell, Skin, Cutaneous Squamous Cell Carcinoma
Homo sapiens, CellMarker 2.0

Cell Ontology: CL:0000451
Papers: Single-cell transcriptomic analysis reveals the critical molecular pattern of UV-induced cutaneous squamous cell carcinoma. Cell death & disease 2021 (PMID 34934042)
Tissue: Skin
Condition: Cutaneous Squamous Cell Carcinoma

Marker genes (2):
- RGS1 (regulator of G protein signaling 1): experiment (PMID 34934042)
- TYROBP (transmembrane immune signaling adaptor TYROBP): experiment (PMID 34934042)
